microRNA set: SLAIN1
Species: Homo sapiens
Database: miEAA, NPInter mature

microRNAs (186):
hsa-miR-101-3p, hsa-miR-103a-2-5p, hsa-miR-106a-3p, hsa-miR-106b-3p, hsa-miR-1179, hsa-miR-1231, hsa-miR-1248, hsa-miR-125b-2-3p, hsa-miR-126-3p, hsa-miR-1264, hsa-miR-1266-5p, hsa-miR-1272, hsa-miR-128-3p, hsa-miR-1283, hsa-miR-1286, hsa-miR-129-2-3p, hsa-miR-130a-3p, hsa-miR-130b-3p, hsa-miR-1322, hsa-miR-1323, hsa-miR-1324, hsa-miR-134-5p, hsa-miR-137-3p, hsa-miR-138-1-3p, hsa-miR-138-2-3p,
hsa-miR-143-3p, hsa-miR-144-3p, hsa-miR-146a-3p, hsa-miR-148a-3p, hsa-miR-148b-3p, hsa-miR-152-3p, hsa-miR-154-3p, hsa-miR-155-3p, hsa-miR-16-2-3p, hsa-miR-17-3p, hsa-miR-181a-3p, hsa-miR-181b-5p, hsa-miR-181c-3p, hsa-miR-181d-5p, hsa-miR-182-3p, hsa-miR-183-3p, hsa-miR-186-3p, hsa-miR-188-3p, hsa-miR-1915-3p, hsa-miR-194-5p, hsa-miR-195-3p, hsa-miR-199a-3p, hsa-miR-199b-3p, hsa-miR-19a-3p, hsa-miR-19b-1-5p,
hsa-miR-19b-2-5p, hsa-miR-200a-3p, hsa-miR-200b-3p, hsa-miR-200c-3p, hsa-miR-203a-3p, hsa-miR-20a-3p, hsa-miR-20b-3p, hsa-miR-2113, hsa-miR-214-3p, hsa-miR-218-1-3p, hsa-miR-2278, hsa-miR-27a-3p, hsa-miR-27b-3p, hsa-miR-301a-3p, hsa-miR-301b-3p, hsa-miR-302a-3p, hsa-miR-302b-3p, hsa-miR-302c-3p, hsa-miR-302d-3p, hsa-miR-302e, hsa-miR-3065-3p, hsa-miR-30b-3p, hsa-miR-30c-1-3p, hsa-miR-30e-3p, hsa-miR-3118,
hsa-miR-3120-3p, hsa-miR-3121-3p, hsa-miR-3128, hsa-miR-3143, hsa-miR-3153, hsa-miR-3168, hsa-miR-3174, hsa-miR-3200-3p, hsa-miR-323b-3p, hsa-miR-330-3p, hsa-miR-331-3p, hsa-miR-34a-3p, hsa-miR-34c-3p, hsa-miR-362-3p, hsa-miR-3666, hsa-miR-370-3p, hsa-miR-371a-3p, hsa-miR-372-3p, hsa-miR-373-3p, hsa-miR-382-3p, hsa-miR-384, hsa-miR-409-3p, hsa-miR-421, hsa-miR-4262, hsa-miR-4269,
hsa-miR-4272, hsa-miR-4274, hsa-miR-4277, hsa-miR-4280, hsa-miR-4288, hsa-miR-429, hsa-miR-4291, hsa-miR-4294, hsa-miR-4295, hsa-miR-4299, hsa-miR-4302, hsa-miR-4307, hsa-miR-4310, hsa-miR-4327, hsa-miR-433-3p, hsa-miR-449a, hsa-miR-449b-3p, hsa-miR-450a-5p, hsa-miR-454-3p, hsa-miR-455-3p, hsa-miR-466, hsa-miR-491-3p, hsa-miR-493-3p, hsa-miR-495-3p, hsa-miR-500b-5p,
hsa-miR-502-3p, hsa-miR-511-5p, hsa-miR-513c-5p, hsa-miR-514b-3p, hsa-miR-518a-3p, hsa-miR-519a-3p, hsa-miR-519b-3p, hsa-miR-519c-3p, hsa-miR-519d-3p, hsa-miR-520a-3p, hsa-miR-520b-3p, hsa-miR-520c-3p, hsa-miR-520d-3p, hsa-miR-520e-3p, hsa-miR-526b-3p, hsa-miR-527, hsa-miR-532-3p, hsa-miR-539-5p, hsa-miR-543, hsa-miR-545-3p, hsa-miR-548a-3p, hsa-miR-548d-3p, hsa-miR-548e-3p, hsa-miR-548f-3p, hsa-miR-548l,
hsa-miR-548n, hsa-miR-548o-3p, hsa-miR-548u, hsa-miR-548x-3p, hsa-miR-570-3p, hsa-miR-576-3p, hsa-miR-580-3p, hsa-miR-589-3p, hsa-miR-590-3p, hsa-miR-591, hsa-miR-593-3p, hsa-miR-597-5p, hsa-miR-599, hsa-miR-607, hsa-miR-616-3p, hsa-miR-626, hsa-miR-627-5p, hsa-miR-628-3p, hsa-miR-629-3p, hsa-miR-632, hsa-miR-641, hsa-miR-656-3p, hsa-miR-664a-3p, hsa-miR-675-3p, hsa-miR-7-1-3p,
hsa-miR-7-2-3p, hsa-miR-759, hsa-miR-761, hsa-miR-767-3p, hsa-miR-802, hsa-miR-888-3p, hsa-miR-922, hsa-miR-924, hsa-miR-93-3p, hsa-miR-935, hsa-miR-944
